Organism: Homo sapiens
Source: Gene Ontology annotations
Aspect: biological process
Evidence codes: IDA direct assay; IMP mutant phenotype

Genes annotated directly (2):
- CAMP (cathelicidin antimicrobial peptide): involved in, IDA in interaction with taxon 562 PMID:23537644
- GALP (galanin like peptide): involved in, IMP in interaction with taxon 562 PMID:23537644

Further genes annotated to more specific terms (111):
ROCK2, LTF, CHD1, RRP1B, PRKN, SMC5, RAB29, BRD4, ZFYVE1, FASN, CIITA, IFITM1, ST6GALNAC1, APOE, APOBEC3H, PPIB, NOD2, HMGA2, HPN, TBC1D20, NAPEPLD, ZNF639, ZDHHC9, CCL5, ZDHHC8,
SMARCA4, CX3CR1, CCL8, PTX3, FCN1, MUC2, VAPA, REST, FCN3, PHB1, YTHDC2, FMR1, EEA1, PC, TMEM41B, NUCKS1, ZC3H12A, GSN, TRIM59, SP1, DDX56, TARDBP, FBXL2, SLPI, CD74,
HDAC1, PAIP1, CSF1R, APCS, TRIM8, CCL4, TRIM31, PIK3C3, MID2, CAV2, SPRR2A, STOM, EIF2AK4, TMEFF1, CTDP1, LEF1, ZNRD2, TRIM5, SNW1, TRIM10, SMC6, VAPB, LRRC15, MIR221, EP300,
TAF11, NLRP6, C9JQL5, CCNT1, INPP5K, CCL3, PIK3C2G, CDC42, LY6E, IFI27, ZDHHC20, CDK9, CARD9, TFAP4, EEF1A1, SNX3, PI4KA, TRIM11, PPP1R15A, PSMC3, TRIM25, LRRC19, IFITM2, IGF2R, CCNK,
MIR222, JUN, ZNF502, ZBED1, IFNA2, IFITM3, POU2F3, RAB5A, CFL1, TRIM26, SMARCB1

GO term: modulation of process of another organism
A process in which an organism effects a change in a biological process in another organism.
Identifier: GO:0035821
Synonyms: modification of morphology or physiology of other organism; modulation of process of other organism
Parent terms: is a biological process involved in interspecies interaction between organisms
Child terms with annotated genes: host-mediated perturbation of symbiont process (111)
